conventional Dendritic cell, liver
Homo sapiens, Human Reference Atlas ASCT+B tables

Located in: hepatic Lobule
Organ: liver
References: PMID:29313948; https://doi.org/10.1111/imm.12888

Protein markers (6):
ADGRE1 CD74 CSF1R FCGR1A FLT3 ITGAX
